Organism: Homo sapiens
Source: Human Protein Atlas (part 2 of 2)

Genes, continued:
- PLAGL2: (lineage enriched, 34.9 nTPM)
- ADGRD1 (adhesion G protein-coupled receptor D1): (group enriched, 2.3 nTPM)
- PLA2G4A: (group enriched, 8.4 nTPM)
- HSD17B11: (group enriched, 202.3 nTPM)
- QPRT: (group enriched, 9.1 nTPM)
- ROGDI: (group enriched, 74.8 nTPM)
- MEFV: (group enriched, 5.6 nTPM)
- ENSG00000289692: (lineage enriched, 10.7 nTPM)
- MOSPD2: (group enriched, 15.9 nTPM)
- ASAP1: (group enriched, 6.7 nTPM)
- CCNY: (group enriched, 23.4 nTPM)
- BPI: (group enriched, 14.5 nTPM)
- RTN3: (group enriched, 400.6 nTPM)
- CLEC6A: (group enriched, 5.4 nTPM)
- CIMAP1B: (group enriched, 93.9 nTPM)
- NID1 (nidogen 1): (group enriched, 11.2 nTPM)
- BCL6: (group enriched, 77.1 nTPM)
- RASGEF1B: (group enriched, 20.7 nTPM)
- HLA-DRA: (group enriched, 408.5 nTPM)
- CD209: (group enriched, 1.4 nTPM)
- IFITM3: (group enriched, 3364.2 nTPM)
- LRRC25: (group enriched, 710.4 nTPM)
- SCARB2: (group enriched, 26.0 nTPM)
- SYT17 (synaptotagmin 17): (group enriched, 20.2 nTPM)
- CYBRD1: (group enriched, 17.8 nTPM)
- GGTA1: (group enriched, 22.7 nTPM)
- ZNF185: (group enriched, 24.0 nTPM)
- CD36: (group enriched, 965.2 nTPM)
- LYZ: (group enriched, 25283.6 nTPM)
- NRGN: (group enriched, 3.6 nTPM)
- TBC1D8: (lineage enriched, 38.3 nTPM)
- PPP1R3D: (group enriched, 1.9 nTPM)
- LILRA5: (group enriched, 312.7 nTPM)
- RIN1: (lineage enriched, 9.8 nTPM)
- RALB (RAS like proto-oncogene B): (group enriched, 177.0 nTPM)
- S1PR3: (lineage enriched, 7.0 nTPM)
- IL10: (lineage enriched, 1.6 nTPM)
- TKT: (group enriched, 447.4 nTPM)
- VAV2: (group enriched, 2.0 nTPM)
- LMO2: (group enriched, 1.7 nTPM)
- SLC31A1 (solute carrier family 31 member 1): (group enriched, 31.1 nTPM)
- VENTX: (group enriched, 3.2 nTPM)
- LRRC8C: (group enriched, 6.6 nTPM)
- GDF15: (group enriched, 1.1 nTPM)
- EGR2: (lineage enriched, 2.3 nTPM)
- SPIC (Spi-C transcription factor): (lineage enriched, 1.1 nTPM)
- EGR1: (group enriched, 3.6 nTPM)
- NEURL1: (lineage enriched, 111.7 nTPM)
- SNX21: (group enriched, 2.6 nTPM)
- C1QA: (lineage enriched, 227.9 nTPM)
- WDR49: (group enriched, 2.7 nTPM)
- FXYD6: (lineage enriched, 37.7 nTPM)
- IRF5 (interferon regulatory factor 5): (group enriched, 50.6 nTPM)
- C3AR1: (group enriched, 373.1 nTPM)
- SOX15: (lineage enriched, 10.6 nTPM)
- ZG16B: (lineage enriched, 9.3 nTPM)
- PRKCD: (group enriched, 71.9 nTPM)
- RENBP: (group enriched, 1.6 nTPM)
- RPS6KA4: (group enriched, 2.7 nTPM)
- TFE3: (group enriched, 6.3 nTPM)
- TNFRSF1A: (group enriched, 152.3 nTPM)
- HRH2: (group enriched, 40.9 nTPM)
- ELAVL4: (lineage enriched, 1.2 nTPM)
- DUSP3: (group enriched, 29.4 nTPM)
- HLA-DMB: (group enriched, 73.9 nTPM)
- TESC: (lineage enriched, 262.4 nTPM)
- ZXDC: (group enriched, 4.4 nTPM)
- PLA2G4C (phospholipase A2 group IVC): (group enriched, 5.8 nTPM)
- CPNE9: (lineage enhanced, 1.0 nTPM)
- TMT1B: (group enriched, 4.5 nTPM)
- CARD6 (caspase recruitment domain family member 6): (group enriched, 13.9 nTPM)
- CASP5: (group enriched, 41.4 nTPM)
- GABRP: (group enriched, 5.8 nTPM)
- NAAA: (lineage enriched, 671.9 nTPM)
- PFKFB4 (6-phosphofructo-2-kinase/fructose-2,6-biphosphatase 4): (group enriched, 25.2 nTPM)
- ADAM15: (group enriched, 39.1 nTPM)
- MGLL (monoglyceride lipase): (group enriched, 84.6 nTPM)
- SYNGR1: (group enriched, 39.0 nTPM)
- SPATA6: (group enriched, 5.9 nTPM)
- CABP4: (lineage enriched, 12.1 nTPM)
- ANKS1A: (group enriched, 1.8 nTPM)
- TMEM176A: (lineage enriched, 146.6 nTPM)
- FZD2: (group enriched, 1.1 nTPM)
- GUCY1B1: (lineage enriched, 24.0 nTPM)
- SH2D1B: (group enriched, 149.7 nTPM)
- SLC7A7: (lineage enriched, 447.3 nTPM)
- PLEKHO2: (group enriched, 73.3 nTPM)
- NLRC4: (group enriched, 57.2 nTPM)
- KCNK6 (potassium two pore domain channel subfamily K member 6): (group enriched, 7.2 nTPM)
- MARVELD1: (group enriched, 3.2 nTPM)
- HLA-DRB5: (group enriched, 35.2 nTPM)
- MCTP1: (group enriched, 41.4 nTPM)
- RAB32: (group enriched, 46.9 nTPM)
- PAK1: (group enriched, 203.7 nTPM)
- TBC1D9: (group enriched, 1.7 nTPM)
- KLHL25 (kelch like family member 25): (group enriched, 3.9 nTPM)
- AP2A1: (lineage enriched, 20.6 nTPM)
- MERTK: (lineage enriched, 8.7 nTPM)
- DNTTIP1 (deoxynucleotidyltransferase terminal interacting protein 1): (group enriched, 51.0 nTPM)
- PTGIR: (group enriched, 65.3 nTPM)
- IMPDH1: (group enriched, 136.7 nTPM)
- EDA (ectodysplasin A): (group enriched, 1.2 nTPM)
- GAA: (group enriched, 69.0 nTPM)
- MYO7B: (group enriched, 5.7 nTPM)
- P2RX1: (group enriched, 46.5 nTPM)
- CSTA: (group enriched, 516.2 nTPM)
- LTB4R: (group enriched, 38.5 nTPM)
- ADAP2: (group enriched, 43.7 nTPM)
- LGALS2: (group enriched, 1470.6 nTPM)
- MPEG1: (group enriched, 289.4 nTPM)
- CDH23: (lineage enriched, 38.2 nTPM)
- NCF1: (group enriched, 721.2 nTPM)
- FAM110B: (group enriched, 7.1 nTPM)
- GASK1B: (group enriched, 50.8 nTPM)
- C19orf38 (chromosome 19 open reading frame 38): (group enriched, 394.4 nTPM)
- IL1RN: (group enriched, 69.8 nTPM)
- CD40: (group enriched, 34.9 nTPM)
- CD14: (group enriched, 3500.8 nTPM)
- LYPD2: (lineage enriched, 442.4 nTPM)
- TTYH2: (group enriched, 28.8 nTPM)
- CXCL16: (group enriched, 141.8 nTPM)
- WDR62: (lineage enriched, 2.7 nTPM)
- HBEGF: (group enriched, 2.2 nTPM)
- HPSE: (group enriched, 27.2 nTPM)
- PYCARD (PYD and CARD domain containing): (group enriched, 1158.7 nTPM)
- LPAR1: (group enriched, 8.7 nTPM)
- TRPM2: (group enriched, 5.6 nTPM)
- PRR5: (group enriched, 19.2 nTPM)
- THBD: (group enriched, 9.0 nTPM)
- NUDT16: (group enriched, 63.7 nTPM)
- ST3GAL6: (group enriched, 14.6 nTPM)
- AVPR2: (lineage enriched, 3.5 nTPM)
- TNFSF13: (group enriched, 384.4 nTPM)
- SEZ6L: (group enriched, 5.9 nTPM)
- C5AR1: (group enriched, 116.2 nTPM)
- ARSB: (group enriched, 8.3 nTPM)
- NPL: (group enriched, 134.3 nTPM)
- GPR84: (group enriched, 9.9 nTPM)
- HECW2: (group enriched, 3.7 nTPM)
- NAGK: (group enriched, 594.4 nTPM)
- GMPR: (group enriched, 5.0 nTPM)
- TLR8: (group enriched, 16.7 nTPM)
- FGD4: (group enriched, 5.8 nTPM)
- DENND1A (DENN domain containing 1A): (group enriched, 19.9 nTPM)
- RFPL4A (ret finger protein like 4A): (lineage enhanced, 10.4 nTPM)
- UBXN2B: (group enriched, 13.0 nTPM)
- VPS37C: (group enriched, 2.6 nTPM)
- MAP3K20 (mitogen-activated protein kinase kinase kinase 20): (group enriched, 9.4 nTPM)
- NHERF2: (group enriched, 2.2 nTPM)
- ZNF710: (group enriched, 5.7 nTPM)
- HSPA1A: (group enriched, 3.6 nTPM)
- P2RY1: (group enriched, 2.7 nTPM)
- P2RX7: (group enriched, 4.5 nTPM)
- KCNE3: (group enriched, 41.8 nTPM)
- CAMKK2: (group enriched, 42.3 nTPM)
- ASB13: (group enriched, 12.9 nTPM)
- SDSL: (group enriched, 10.0 nTPM)
- BRCA1: (group enriched, 14.6 nTPM)
- CLEC4F: (lineage enriched, 6.0 nTPM)
- TMEM144: (group enriched, 1.4 nTPM)
- SECTM1: (group enriched, 58.3 nTPM)
- ASGR1: (group enriched, 115.4 nTPM)
- OPLAH: (group enriched, 1.1 nTPM)
- CNTLN: (lineage enriched, 3.9 nTPM)
- MPP1: (group enriched, 99.4 nTPM)
- PRAM1: (group enriched, 122.0 nTPM)
- INSIG1: (lineage enriched, 503.5 nTPM)
- SMOX (spermine oxidase): (group enriched, 1.0 nTPM)
- PPCDC: (group enriched, 72.1 nTPM)
- NSMF: (group enriched, 13.8 nTPM)
- HCK: (group enriched, 1255.3 nTPM)
- CALML4 (calmodulin like 4): (group enriched, 66.4 nTPM)
- CLEC4E: (group enriched, 129.3 nTPM)
- ALDH1A1: (lineage enriched, 87.5 nTPM)
- ARHGAP29: (lineage enriched, 1.1 nTPM)
- FOLR2: (group enriched, 64.4 nTPM)
- FIBCD1: (lineage enriched, 1.1 nTPM)
- SLC16A5: (group enriched, 13.2 nTPM)
- HAAO: (group enriched, 17.4 nTPM)
- CD163: (group enriched, 76.1 nTPM)
- SLC5A10: (lineage enriched, 4.9 nTPM)
- GPBAR1: (lineage enriched, 712.6 nTPM)
- ARPIN: (group enriched, 5.3 nTPM)
- NAGA: (group enriched, 259.0 nTPM)
- QRFP: (lineage enriched, 1.0 nTPM)
- RYR1: (group enriched, 4.3 nTPM)
- MMP8: (lineage enhanced, 1.7 nTPM)
- POFUT1: (lineage enriched, 18.3 nTPM)
- FKBP1A (FKBP prolyl isomerase 1A): (group enriched, 1017.4 nTPM)
- OSGIN1: (group enriched, 12.7 nTPM)
- ARRB1: (group enriched, 137.5 nTPM)
- SNX27: (group enriched, 35.8 nTPM)
- TBXAS1: (group enriched, 436.4 nTPM)
- CRTAP (cartilage associated protein): (group enriched, 377.9 nTPM)
- PTAFR: (group enriched, 256.9 nTPM)
- ATOSB: (group enriched, 10.3 nTPM)
- MYOF: (group enriched, 26.7 nTPM)
- TSPAN4 (tetraspanin 4): (group enriched, 146.7 nTPM)
- CLEC4D: (group enriched, 57.4 nTPM)
- SHISA4: (group enriched, 10.2 nTPM)
- PELI1: (group enriched, 23.3 nTPM)
- CDKN1C: (lineage enriched, 288.3 nTPM)
- JDP2: (group enriched, 13.3 nTPM)
- PDK4: (group enriched, 63.5 nTPM)
- TNS1: (lineage enriched, 7.0 nTPM)
- ICAM4: (lineage enriched, 216.1 nTPM)
- RRAGD: (group enriched, 2.4 nTPM)
- ARHGAP24: (group enriched, 16.0 nTPM)
- ENSG00000260861: (group enriched, 44.2 nTPM)
- LIPN: (group enriched, 8.5 nTPM)
- HLA-DPB1 (major histocompatibility complex, class II, DP beta 1): (group enriched, 138.3 nTPM)
- SIRPD: (group enriched, 21.1 nTPM)
- CTSH: (group enriched, 209.6 nTPM)
- NDE1: (group enriched, 11.9 nTPM)
- CD4: (group enriched, 247.4 nTPM)
- SGTB: (group enriched, 6.7 nTPM)
- RRAS: (lineage enriched, 25.1 nTPM)
- CD33: (group enriched, 166.7 nTPM)
- FCGRT: (group enriched, 1367.7 nTPM)
- CYP4F22: (group enriched, 14.2 nTPM)
- H1-0: (group enriched, 12.5 nTPM)
- PIK3AP1 (phosphoinositide-3-kinase adaptor protein 1): (group enriched, 123.7 nTPM)
- SDCBP: (group enriched, 563.2 nTPM)
- ZNF687: (group enriched, 4.5 nTPM)
- PTP4A3: (group enriched, 54.4 nTPM)
- PLB1: (group enriched, 5.0 nTPM)
- MCEMP1: (group enriched, 124.0 nTPM)
- CD300E: (lineage enriched, 149.1 nTPM)
- LTBR: (group enriched, 71.4 nTPM)
- PPM1F: (group enriched, 24.6 nTPM)
- NLRP3: (group enriched, 35.6 nTPM)
- SLC46A2: (lineage enriched, 24.7 nTPM)
- IPMK: (group enriched, 1.0 nTPM)
- ARHGEF10L: (group enriched, 18.8 nTPM)
- CD74: (group enriched, 16174.8 nTPM)
- AIFM3: (group enriched, 3.0 nTPM)
- KCTD12: (group enriched, 3.9 nTPM)
- ADISSP: (group enriched, 249.3 nTPM)
- MS4A6A (membrane spanning 4-domains A6A): (group enriched, 1399.3 nTPM)
- TUT7: (group enriched, 48.2 nTPM)
- GIMAP6: (group enriched, 75.2 nTPM)
- GLCE: (group enriched, 2.3 nTPM)
- PLA2G7: (group enriched, 43.4 nTPM)
- LHFPL2: (group enriched, 3.9 nTPM)
- PADI4: (group enriched, 71.3 nTPM)
- KIAA0930: (group enriched, 17.4 nTPM)
- UTRN: (lineage enriched, 157.0 nTPM)
- CSF1R: (lineage enriched, 650.1 nTPM)
- CD300LF: (group enriched, 193.8 nTPM)
- RPGRIP1: (group enriched, 3.6 nTPM)
- WLS: (group enriched, 22.1 nTPM)
- SLC2A9: (group enriched, 36.9 nTPM)
- FKBP1C: (group enriched, 5.1 nTPM)
- GAS7: (group enriched, 26.3 nTPM)
- GPER1: (group enriched, 2.9 nTPM)
- LGALS3 (galectin 3): (group enriched, 652.7 nTPM)
- CTNS: (group enriched, 10.5 nTPM)
- RNPEP: (group enriched, 30.0 nTPM)
- CDH13: (group enriched, 4.3 nTPM)
- IQCE: (group enriched, 1.2 nTPM)
- LCN2: (group enriched, 4.7 nTPM)
- GALNT6 (polypeptide N-acetylgalactosaminyltransferase 6): (group enriched, 9.8 nTPM)
- RILP: (group enriched, 3.5 nTPM)
- NLN: (group enriched, 3.3 nTPM)
- SIGLEC5: (group enriched, 96.2 nTPM)
- CALB1: (group enriched, 7.0 nTPM)
- GAS2L3: (group enriched, 1.3 nTPM)
- KCNN3: (group enriched, 1.4 nTPM)
- L1TD1: (lineage enriched, 5.1 nTPM)
- VDR: (group enriched, 6.7 nTPM)
- SLC36A1: (group enriched, 8.7 nTPM)
- PLXNC1: (group enriched, 8.7 nTPM)
- ARRDC4: (group enriched, 2.5 nTPM)
- MFSD2A: (group enriched, 13.2 nTPM)
- P2RY12: (group enriched, 8.3 nTPM)
- CYP27A1: (group enriched, 151.6 nTPM)
- CLEC1B: (group enriched, 5.1 nTPM)
- PILRA: (group enriched, 1150.6 nTPM)
- KCNMA1: (lineage enhanced, 2.5 nTPM)
- CLEC4A: (group enriched, 333.0 nTPM)
- STX11 (syntaxin 11): (group enriched, 200.0 nTPM)
- MSR1: (lineage enriched, 16.8 nTPM)
- ENSG00000257767: (group enriched, 90.0 nTPM)
- EBI3: (group enriched, 6.4 nTPM)
- KDM1B: (group enriched, 8.6 nTPM)
- CYFIP1: (group enriched, 25.0 nTPM)
- SLC22A15 (solute carrier family 22 member 15): (group enriched, 1.2 nTPM)
- CMKLR1: (group enriched, 14.6 nTPM)
- BCAT1: (group enriched, 17.3 nTPM)
- S100A3: (group enriched, 6.3 nTPM)
- VCAN: (group enriched, 240.0 nTPM)
- BCKDK: (group enriched, 115.1 nTPM)
- PACS2: (group enriched, 1.8 nTPM)
- TMOD2: (group enriched, 10.7 nTPM)
- ACRBP: (group enriched, 31.2 nTPM)
- MYO10: (lineage enriched, 2.6 nTPM)
- VMO1: (lineage enriched, 112.2 nTPM)
- DOK3: (group enriched, 78.1 nTPM)
- CHST15: (group enriched, 38.9 nTPM)
- FGL2: (group enriched, 381.5 nTPM)
- KLF1: (lineage enriched, 1.9 nTPM)
- CDC42EP1: (group enriched, 7.3 nTPM)
- INSR: (group enriched, 12.6 nTPM)
- SULF2: (group enriched, 17.3 nTPM)
- SRC: (group enriched, 1.9 nTPM)
- STAB1: (group enriched, 9.5 nTPM)
- LACC1: (group enriched, 8.0 nTPM)
- SASH1 (SAM and SH3 domain containing 1): (lineage enriched, 2.4 nTPM)
- CYBB: (group enriched, 318.5 nTPM)
- COTL1: (group enriched, 4600.6 nTPM)
- RPH3A: (group enriched, 6.3 nTPM)
- DRC10: (group enriched, 1.1 nTPM)
- RNF130 (ring finger protein 130): (group enriched, 513.7 nTPM)
- RHOC (ras homolog family member C): (lineage enriched, 1403.4 nTPM)
- FES (FES proto-oncogene, tyrosine kinase): (group enriched, 151.9 nTPM)
- SH3RF1: (group enriched, 6.8 nTPM)
- CD101: (group enriched, 53.4 nTPM)
- P2RY2: (group enriched, 20.2 nTPM)
- SPARC: (group enriched, 8.7 nTPM)
- SFMBT2: (group enriched, 4.6 nTPM)
- PLXDC2: (group enriched, 57.6 nTPM)
- ACP2: (lineage enriched, 69.9 nTPM)
- ADGRE1 (adhesion G protein-coupled receptor E1): (group enriched, 105.3 nTPM)
- ULK2: (lineage enriched, 4.0 nTPM)
- RASA4B: (group enriched, 2.2 nTPM)
- HP: (group enriched, 49.5 nTPM)
- CREG1 (cellular repressor of E1A stimulated genes 1): (group enriched, 128.5 nTPM)
- SIGLEC9: (group enriched, 199.2 nTPM)
- SCARB1: (group enriched, 6.4 nTPM)
- ADGRE2: (group enriched, 90.2 nTPM)
- CAVIN3: (group enriched, 16.2 nTPM)
- SIGLEC14: (group enriched, 71.1 nTPM)
- CD180 (CD180 molecule): (group enriched, 34.7 nTPM)
- DENND3: (group enriched, 10.1 nTPM)
- SMAD1: (group enriched, 22.3 nTPM)
- SLC45A1: (lineage enriched, 4.0 nTPM)
- CCDC24: (group enriched, 2.2 nTPM)
- MAPKAPK3: (group enriched, 343.2 nTPM)
- PSRC1: (group enriched, 12.1 nTPM)
- ALDH2: (group enriched, 212.7 nTPM)
- TRIM36: (group enriched, 6.5 nTPM)
- JPH4: (group enriched, 2.7 nTPM)
- IMPA2: (group enriched, 11.4 nTPM)
- GPD2: (group enriched, 3.3 nTPM)
- SPR: (group enriched, 8.3 nTPM)
- SLC43A3: (group enriched, 147.3 nTPM)
- TACC1: (group enriched, 14.0 nTPM)
- VSIG4: (group enriched, 18.7 nTPM)
- TNF: (group enriched, 73.4 nTPM)
- ITPK1: (group enriched, 26.1 nTPM)
- ATP6V0B: (group enriched, 1048.7 nTPM)
- OLFML2B: (lineage enriched, 6.7 nTPM)
- AK4: (group enriched, 3.1 nTPM)
- NLRP12: (group enriched, 18.2 nTPM)
- BCL2A1: (group enriched, 384.0 nTPM)
- MAN2B1: (group enriched, 201.7 nTPM)
- NFAM1: (group enriched, 48.2 nTPM)
- CAPNS2: (group enriched, 1.0 nTPM)
- ADA: (group enriched, 351.2 nTPM)
- SHTN1: (group enriched, 19.8 nTPM)
- ANXA9 (annexin A9): (group enriched, 1.2 nTPM)
- AP1S2: (group enriched, 326.1 nTPM)
- HLA-DQA1: (group enriched, 257.5 nTPM)
- FBXL5: (group enriched, 225.9 nTPM)
- SNX14: (group enriched, 12.0 nTPM)
- STARD8: (group enriched, 4.8 nTPM)
- CYP2S1: (group enriched, 24.8 nTPM)
- CTSK: (lineage enriched, 1.9 nTPM)
- PGA5: (lineage enriched, 4.3 nTPM)
- SCUBE2 (signal peptide, CUB domain and EGF like domain containing 2): (lineage enriched, 1.0 nTPM)
- ENTPD1: (group enriched, 41.0 nTPM)
- PCDH12: (lineage enriched, 4.7 nTPM)
- ELOVL3: (group enriched, 7.1 nTPM)
- EPHX3: (group enriched, 2.4 nTPM)
- CLEC12A: (group enriched, 137.1 nTPM)
- PPT1: (group enriched, 1254.9 nTPM)
- MFSD1: (group enriched, 289.1 nTPM)

Gene class: Elevated expression in monocytes (blood lineage)
